Disease: idiopathic achalasia
Species: Homo sapiens
Database: GenCC gene-disease validity submissions
Identifier: MONDO:0019635

Genes (2):
- NOS1 (nitric oxide synthase 1): supportive (autosomal recessive, Orphanet) PMID:25479138
- CRLF1 (cytokine receptor like factor 1): supportive (autosomal recessive, Orphanet) PMID:27976805
